Organism: Homo sapiens
Source: Blood transcription modules (Li and others, 2014)

Genes (11):
SLC18B1, SPTB, NFIA, GMPR, ATP1B2, MGLL, CTTN, PBX1, ANKH, PLEK2, XK

Module: TBA (M193)
